Organism: Homo sapiens
Source: Enrichr library Orphanet Augmented 2021
Set type: genes associated with a disease
Resource: http://www.orphadata.org/

Genes (101):
- AASS (aminoadipate-semialdehyde synthase)
- ADAM23 (ADAM metallopeptidase domain 23)
- AMIGO1 (adhesion molecule with Ig like domain 1)
- APBB1 (amyloid beta precursor protein binding family B member 1)
- ARHGAP20 (Rho GTPase activating protein 20)
- ARMCX2 (armadillo repeat containing X-linked 2)
- ATP6V0E2 (ATPase H+ transporting V0 subunit e2)
- B4GAT1 (beta-1,4-glucuronyltransferase 1)
- BACE1 (beta-secretase 1)
- BBS10 (Bardet-Biedl syndrome 10)
- BBS9 (Bardet-Biedl syndrome 9)
- BMPR2 (bone morphogenetic protein receptor type 2)
- CACNA2D1 (calcium voltage-gated channel auxiliary subunit alpha2delta 1)
- CAMK2D (calcium/calmodulin dependent protein kinase II delta)
- CHIC1 (cysteine rich hydrophobic domain 1)
- CHN1 (chimerin 1)
- CORO2B (coronin 2B)
- CYP2U1 (cytochrome P450 family 2 subfamily U member 1)
- DCLK2 (doublecortin like kinase 2)
- DIP2C (DIP2 acetate--CoA ligase C (putative))
- DIPK1A (divergent protein kinase domain 1A)
- DKK3 (dickkopf Wnt signaling pathway inhibitor 3)
- DTX3 (deltex E3 ubiquitin ligase 3)
- DYNC2H1 (dynein cytoplasmic 2 heavy chain 1)
- ELOVL4 (ELOVL fatty acid elongase 4)
- FAM171A1 (family with sequence similarity 171 member A1)
- FAT4 (FAT atypical cadherin 4)
- FBXL7 (F-box and leucine rich repeat protein 7)
- FBXO21 (F-box protein 21)
- FBXW11 (F-box and WD repeat domain containing 11)
- FGF7 (fibroblast growth factor 7)
- FSTL1 (follistatin like 1)
- GPAM (glycerol-3-phosphate acyltransferase, mitochondrial)
- GPRASP1 (G protein-coupled receptor associated sorting protein 1)
- GPRASP2 (G protein-coupled receptor associated sorting protein 2)
- GPRASP3 (G protein-coupled receptor associated sorting protein family member 3)
- GSTA4 (glutathione S-transferase alpha 4)
- HABP4 (hyaluronan binding protein 4)
- HDX (highly divergent homeobox)
- IGIP (IgA inducing protein)
- IL6ST (interleukin 6 cytokine family signal transducer)
- JAM3 (junctional adhesion molecule 3)
- KIAA0408 (KIAA0408)
- KLF12 (KLF transcription factor 12)
- LANCL1 (LanC like glutathione S-transferase 1)
- LRIG1 (leucine rich repeats and immunoglobulin like domains 1)
- MAGED1 (MAGE family member D1)
- MAGED4B (MAGE family member D4B)
- MAGEE1 (MAGE family member E1)
- MAP2 (microtubule associated protein 2)
- MAP9 (microtubule associated protein 9)
- MICU3 (mitochondrial calcium uptake 3)
- MOCS1 (molybdenum cofactor synthesis 1)
- NAP1L3 (nucleosome assembly protein 1 like 3)
- NBEA (neurobeachin)
- NECTIN3 (nectin cell adhesion molecule 3)
- NLGN1 (neuroligin 1)
- PCDH18 (protocadherin 18)
- PCDHB7 (protocadherin beta 7)
- PCDHGA2 (protocadherin gamma subfamily A, 2)
- PCDHGA4 (protocadherin gamma subfamily A, 4)
- PCDHGB7 (protocadherin gamma subfamily B, 7)
- PFN2 (profilin 2)
- PKD2 (polycystin 2, transient receptor potential cation channel)
- PLPP1 (phospholipid phosphatase 1)
- PRUNE2 (prune homolog 2 with BCH domain)
- PTPN13 (protein tyrosine phosphatase non-receptor type 13)
- RAB9B (RAB9B, member RAS oncogene family)
- RCAN2 (regulator of calcineurin 2)
- RECK (reversion inducing cysteine rich protein with kazal motifs)
- RGMB (repulsive guidance molecule BMP co-receptor b)
- RPS6KA2 (ribosomal protein S6 kinase A2)
- SCRN1 (secernin 1)
- SGCB (sarcoglycan beta)
- SGCD (sarcoglycan delta)
- SGCE (sarcoglycan epsilon)
- SLC22A17 (solute carrier family 22 member 17)
- SLC4A4 (solute carrier family 4 member 4)
- SMAD9 (SMAD family member 9)
- SNX25 (sorting nexin 25)
- SOCS5 (suppressor of cytokine signaling 5)
- TBC1D19 (TBC1 domain family member 19)
- TBCEL (tubulin folding cofactor E like)
- TCEAL3 (transcription elongation factor A like 3)
- TCEAL7 (transcription elongation factor A like 7)
- TMEM47 (transmembrane protein 47)
- TRAM1L1 (translocation associated membrane protein 1 like 1)
- TRIM32 (tripartite motif containing 32)
- TRO (trophinin)
- TRPC1 (transient receptor potential cation channel subfamily C member 1)
- TTC3P1 (tetratricopeptide repeat domain 3 pseudogene 1)
- TUB (TUB bipartite transcription factor)
- WASF3 (WASP family member 3)
- ZC2HC1A (zinc finger C2HC-type containing 1A)
- ZDHHC21 (zDHHC palmitoyltransferase 21)
- ZFP28 (ZFP28 zinc finger protein)
- ZFP90 (ZFP90 zinc finger protein)
- ZNF287 (zinc finger protein 287)
- ZNF354C (zinc finger protein 354C)
- ZNF491 (zinc finger protein 491)
- ZNF827 (zinc finger protein 827)

Set: Autosomal recessive spastic paraplegia type 56 ORPHA:320411
